Organism: Homo sapiens
Source: Harmonizome dataset Pathway Commons Protein-Protein Interactions
Set type: interacting protein
Association: protein-protein associations from low-throughput or high-throughput protein-protein interaction data
Measurement: association by data aggregation

Genes (1682):
POLR1A, SVIL, SUPT16H, FUBP1, H3C2, LSM7, SRM, PEG3, KLF16, FARSB, C19orf53, EIF3D, RUVBL1, TRIM25, CSTF2, TFRC, MSN, RPS20, BMS1, YWHAQ, OLA1, PUS1, ABT1, RPLP0, ABLIM3,
GSTM3, STON2, TARS1, PSMC3, ARAP1, CD59, RFC4, CCAR1, MRPS26, LMNA, SEC22B, TIAL1, UGDH, PABPN1, SEC31A, PSMC1, ABCF1, RPL36AL, HADHB, TCEAL1, RFC2, EP400, H2AZ2, RANBP2, PSMB1,
POLR2A, TNKS, PRRC2C, NEXN, RPUSD3, GNB1L, DHX37, CRYBG1, TGM2, ATXN2L, EIF6, RBBP4, DNAJC13, XRCC1, NAA38, RPL13AP3, WDR1, ALYREF, CDIPT, PSMC6, GTF2I, PSMA4, EWSR1, CSNK2A2, NECAP2,
GNB1, DLD, PECR, KRT78, CHERP, PEG10, USP11, HMGB2, SYK, ITGA5, TSLIG3A, ARF4, RPS6KA4, BLVRB, TUBB6, ACOX1, POLR2D, EEF1E1, PSMB4, FLII, RPL5, MYL12A, AGO2, GSTK1, CCDC88C,
SMC4, NUP210, POLR3E, MRPL18, ALKBH2, GTF3C1, LDHB, ARPC3, CFL1, UBE2N, TRA2A, RPS4Y2, TIA1, SKIC8, TPM2, MRPS6, CPSF7, HNRNPH1, LIG3, DKC1, SARS1, TCP1, MARK2, TNRC6A, RANBP3,
MOV10, ATAD3B, HNRNPA3, GTF3C5, EEF1A1P5, NOP9, PTK2B, TRIM29, THBS1, EIF3CL, H1-1, SYCP2, FTSJ3, PSMA2, THAP11, VAMP8, VPS13D, MATR3, PEX6, SIPA1, RBBP7, SART3, FLNA, MRPL43, POLRMT,
DIMT1, MYH10, DLAT, YWHAE, RPL10L, PELP1, HNRNPM, CLNS1A, ENO1, RBM39, SF1, SLC4A5, DDX47, ABLIM1, TUBA1B, DARS2, H3-4, MGME1, ILF3, RFC3, GTF3C2, EIF3B, CORO1B, CUL5, SREK1,
AGBL1, S100A8, SRSF5, GSTP1, XRCC5, COPB2, EXOSC10, MRE11, TBKBP1, EHHADH, SLX9, TUBA8, LARP4, HSPD1, PSMA3, CRYZ, GNL2, PSMB6, SEPTIN2, GALK1, LLGL2, SNRPE, CDC42, RBM14, ACTN1,
YARS2, ASCC2, TXN, GPC4, MRTO4, TNK1, MAPRE1, MTFMT, PHB1, RPL14, AKAP1, KRT15, SCAF4, TUBB2A, SEPTIN11, SURF4, LSM4, PKN2, H2AC14, DYNC1H1, EPS15, ELAVL1, MYO1C, ACTR2, MYO3B,
LRRC59, AKAP8, ATP5PB, RAB5C, DDX21, SUPV3L1, ISY1, LSM6, GAR1, NUDT21, FBL, PTGES3, PA2G4, NUDT16, HNRNPF, NUP205, FNTA, USP34, HIP1, SQSTM1, LSM12, MYL6B, PRKAG2, RPS3, IKBKE,
ANP32A, PFN1, LARP1, EIF4A3, COPA, GEMIN4, PES1, CLPB, SCAP, FXR1, IGSF8, RDX, RBMX, QKI, DNAJA1, EIF4B, GDI2, DYNC2H1, MAP1S, MELK, PRMT5, ATAD3A, MYL6, HSPA9, LSM14B,
MPRIP, TMED10, RNH1, DUT, HADHA, S100A9, DSC1, PI4KA, POLD3, GNAI3, CCDC59, KPNB1, CDK3, ESF1, IDI1, RPL10, RPL28, POTEE, IARS1, MRPL9, PGAM5, PPP2CA, CTNND1, AHNAK, HP1BP3,
POLG2, GCN1, CCDC86, ERLIN1, RPS12, NUAK1, NASP, RPS24, GTF3C4, PHF5A, MAX, EIF3M, ARCN1, TPM1, RPS2, NME1, H2BC9, BOLA2, DYNC1LI1, EIF4H, POLR3B, HDLBP, CBX5, KRT7, NIPSNAP1,
EPB41L1, DHX57, BCAS2, MLEC, MARK3, MYO1A, MRPL41, HNRNPD, TFPI, MAP1B, MFAP4, SPATS2L, PICALM, MARK4, CAPZA1, SNRPC, MYO6, CCT6A, RPA2, SNAP23, UBAP2L, DSP, FBXL13, CWF19L2, PSMD9,
UNC45A, NELFCD, HSPH1, RPS7, EIF5, H3C15, RAMAC, KPNA2, TKT, MRPS9, UBL5, SEPTIN7, ADAR, IFI16, SRPK1, POP1, NPM1, CCT5, H2BC13, PPP1CC, ITCH, WWP2, CTCF, SSBP1, CSTF1,
PLK1, ABCD3, DBN1, POLR2C, PSMD2, MYLK2, TOP2B, PTCD3, NELFE, SUPT4H1, MSI2, FKBP4, CRKL, CSNK1A1L, LUC7L2, YBX3, CAVIN1, LUC7L, EEF1B2, SPTBN1, TPM4, TJP1, RSU1, MSH6, OGDH,
LCP1, MDH2, SF3A3, EEF1A2, MED1, AARS1, PRKAG1, TUBB3, MCF2L, UBR4, TICAM2, RASAL3, TALDO1, RBM42, PRPS2, HSPG2, ESYT2, EIF3F, LMNB1, RPS19BP1, CAVIN3, EIF2AK2, GNL3, SCIN, LRPPRC,
DDX3X, PUM3, HBG1, PSMG1, DHCR24, LIMA1, TRIM11, ESRP2, KRT8, ASF1A, SSR4, RRP12, NAP1L1, ALKBH7, CUL1, CAT, TUFM, RAN, H2AC12, TP53, DDX5, EFTUD2, TF, DUS3L, DIS3L2,
DDB1, BUD23, SPR, SEC31B, GAPDH, DARS1, KDM1A, H2BC11, TMOD3, TOE1, AP2A2, TGM3, MPP1, PDIA6, STK10, FMR1, MARS1, AIMP2, HMGA2, VCL, AAK1, PGK1, CHD4, RNF149, SNRPD3,
NARS2, GTF2B, ZBTB1, POLR1G, TSLIG3B, RPS26, GSN, SHOC2, MKI67, DBT, NSRP1, NME4, STRBP, NDUFA9, H1-3, UBE2O, LYZ, ARHGEF2, HNRNPA0, SMURF2, EIF4G1, HSPB1, FUS, ARF1, CCT8,
ACOT13, KHSRP, DDX39A, SMCHD1, RPS6, RAC1, TNK2, ZFP91, DSG1, SND1, SRSF3, COL17A1, NOC3L, DEK, CDKN2AIP, EXOSC5, SLC3A2, ARHGEF1, NUMA1, RBM17, ZC3H11A, USP10, MRPL13, SYNPO, FLNB,
ATP5F1D, CNP, TDRD5, RPP38, LSG1, PSMB3, GSK3A, SMU1, CSNK2A1, POLR2I, MRPL40, RANGAP1, SRSF7, NHP2, PCBP1, PRPF19, H2AX, ZW10, PRP4K, GPKOW, TBL2, CKAP4, RAI14, RPS18, POLD2,
EIF3L, CGGBP1, EIF3G, RAVER1, CDK2, UBTF, RPL29, PDLIM5, TRMT6, SHMT2, ARG1, PDCD10, SNRPA, MIF, LARS1, RPL31, STOM, RNMT, GEMIN5, RANBP1, DCXR, CUL4B, TRIM56, AGK, MSH3,
RPN1, RTRAF, MYL12B, H1-10, STAU1, DST, PLEC, RTCB, FLOT2, RPL21, RPLP2, ABCE1, TNIK, POLR3D, MTREX, CORO1C, ALDOA, TAF1, SUB1, PAK1IP1, SUMO3, PSIP1, HNRNPA2B1, GRB7, GSK3B,
CPT1A, APEX1, RPL35, H2BC17, SLC1A3, H2BC12L, GMFB, NDUFS1, RPS6KA3, MAPKAPK2, SF3A2, STX4, HEATR1, DHX38, ALB, MRPL48, MRPS35, HSP90AB1, ISG15, WWP1, RPS5, DDA1, WDR77, TAOK2, EIF1AX,
MARCKS, PRKAA1, CCT7, MACROD1, SLC25A22, NUCLEOLIN, YARS1, MRPS2, GANAB, TTLL12, PRPF8, CHLSN, AP2A1, TRIP12, EIF4A1, SCRIB, CFL2, PSMD1, H2AC13, RIOX2, SRP9, CBR1, PAFAH1B2, KRT10, H2BC14,
ASPH, ATP5ME, CELF1, SRPRA, LYPLA2, DNAJB11, NOC4L, ICAM1, SAR1A, ARPC5, CHCHD2, ASF1B, LGALS7B, CALR, LGALS1, RPS27, ITPR3, SFN, ST13, MAPK1, UBA52, TOP2A, METTL16, CCT3, GTPBP1,
SMARCC1, HDAC1, H2AC7, LLPH, H2BC26, IDS, SKIC3, TUBA1C, YWHAG, VCAM1, PDAP1, DYNC1I2, WDR36, EXOSC1, DYNC1LI2, NDUFV2, APOE, NUSAP1, TLN1, PDPK1, STXBP3, DHX36, YTHDF3, H2AC25, USP7,
ESR1, ULK3, ATP5F1B, HDAC6, RPL7, BAG6, DHX8, PAFAH1B3, H2BC3, SART1, POF1B, KRT77, PNP, PPIH, H2BC12, RAB11B, COA5, WBP4, HMGB3, MRPL11, QPCTL, CNBP, HS2ST1, NCAPD3, TTC9C,
ACAT1, EIF4G3, RPL23A, ARPC1A, YES1, ITSN2, EIF2B4, MCM4, EMG1, RPA3, PRDX3, VASP, RBM27, RPS15, AZI2, FAM120A, EIF5B, KCTD12, TBC1D15, KRT80, RPL26, LUZP2, AIMP1, HSPA4, QARS,
PPP1R9B, HBZ, POLR2H, DDR1, ATP5PD, PTS, DDX55, NOLC1, KIFC1, CHMP2A, SCYL2, MCCC2, MCCC1, YWHAB, RPL36A, SSB, LSM3, UBC, HNF4A, UHRF1, MRPS22, MRPL17, RSL1D1, MTHFD1L, MRPS17,
COLGALT1, PHGDH, MRPS18B, EEF1A1, PHF3, EBNA1BP2, XPA, ILK, CSNK2B, RPL17, H2AC20, RPL30, FASN, ERLIN2, RTCA, UTP23, POLR1C, RUVBL2, PSPC1, VCP, MRPS15, DDB2, CACYBP, FAF1, RPL12,
DCAF1, GRPEL1, TMPO, ESYT1, SF3B4, TUBB1, FDFT1, PRKCD, DDX1, MRPL15, SLTM, TMED2, CAMK1D, ARRB1, PSMD11, TMED1, FUBP3, RARS1, LIN7C, KRT14, PIP4K2A, AP2B1, DDX20, CWF19L1, STK3,
ELF1, TRAP1, SLC25A6, CTSH, CKB, VARS2, IGF2R, PRKAB1, AGO1, DHCR7, HNRNPL, RPL38, MPO, SDAD1, KARS1, CCT2, HTRA1, DBR1, PPP2R1A, RPL37A, PSMC4, PATL1, SET, CSTF3, HNRNPDL,
AGO4, RPN2, SF3A1, CALM1, PSMA5, NOL7, LSM2, UFL1, POLDIP2, PPP1CB, ARF6, RPL6, HNRNPAB, SF3B3, XPO1, SF3B2, PARN, HSD17B8, EDC4, BMP2K, GSTM1, PSMB2, SFPQ, IMPDH2, RRBP1,
NDUFA2, BCLAF1, POLB, SYNCRIP, SLC25A1, RPL23, PNPLA6, UTP18, PPIA, XAB2, HNRNPC, CAPZB, MPHOSPH10, RRS1, ACTR3, DRG1, LYPLA1, RPS4Y1, TUBB, FLG2, CYCS, PTPN11, U2SURP, ACTG1, MRPS5,
HNRNPA1, TNRC6B, PARP2, VAPA, ZFR, RPS29, SF3B1, NOC2L, RPL10A, RPL11, EML4, PSMD12, RPL35A, CAND1, RPS9, CKAP5, CSDE1, H4C6, USP39, SPECC1L, SMARCAL1, ZNF787, MRPS34, H2AJ, SNRPB2,
KIF2A, CLTB, CALCOCO2, RPS27L, NOP56, TCOF1, SRRM2, PRKAB2, GVINP1, CBX3, SEC24C, MSH2, SERBP1, A1CF, IPO8, ISG20L2, PCCA, RPL18A, COPB1, RPL7A, SNRPA1, ACTB, FGFBP1, TAF15, ESD,
PUS7, ARPC4, RPS6KA6, PRPF4, KRT6A, LYAR, HEXIM2, KMT5C, FCF1, FSCN1, SUMO1, KIDINS220, MCM6, KRT13, CTSD, ARFGEF2, DAZAP1, SCAF11, FLNC, PSME3, RPSA, FIP1L1, ZYX, MRPL22, DNAJB1,
RPL26L1, ATP6V1B2, AP2M1, AURKA, PRDX6, PYCR2, ANXA2, GSTO1, POLR3A, PRKDC, PAICS, AIFM1, THRAP3, ZC3HAV1, SAR1B, CHTF18, POLR2E, RPL22, G6PD, LIN28B, EEF2, PDCD6, MYBBP1A, DDX28, PNO1,
API5, PIM1, PRMT1, AQR, MYH9, HSPE1, PABPC1, HMGA1, ITGA4, SRSF10, BRI3BP, RPS14, MRPS23, GOLGB1, HARS2, RPS16, ANXA6, MPG, RNASEH1, RPS19, THYN1, PSMD3, TUBA1A, METTL17, DDX23,
PSMA6, MAPK8, LSM14A, PRKCB, RFC1, EIF4E, DHX16, RBM4, MRM1, ERI1, JUP, MAPK14, INTS1, MAGOH, KRT4, LSM1, EIF3E, TRMT2A, STOML2, PLOD3, RPL19, RPUSD2, MCM2, SMAD6, HK2,
NSUN2, PRKRA, H3-3A, UBE2M, GLYR1, MAMDC2, NAT10, CPSF2, GTPBP4, MAP3K11, HNRNPUL2, SNRNP200, DICER1, HBA2, MRPS11, FARP1, PPP3CA, LUC7L3, RPLP1, BYSL, PCBP3, SRSF1, MRPS31, EPB41, TSLIG3C,
HNRNPU, ACACA, XRCC6, RAP2B, KHDRBS1, TNPO1, TMED7, CDK2AP1, PSMG2, CMAS, HSP90AA1, EZR, RPP30, PTBP1, SUCLA2, PRKAA2, EIF4EBP3, DCD, HTR7, DIAPH1, HSDL2, ANP32B, HDAC2, MRPS16, DDX42,
KRT16, PRKCSH, IPO7, H1-5, NAPG, EMD, FAM151B, GOLGA2, ASNS, HTATSF1, PPL, PGD, FOXK1, G3BP1, MAGT1, IK, GART, HSPA8, DLX4, RPL27, LGALS3BP, AK2, HSD17B10, EIF3I, EIF2S1,
ANKHD1, RNF2, SAFB2, KRT1, GALE, OBSL1, HMGB1, RAB10, JAK1, RBM22, H1-4, TECR, EIF3A, RRP1B, TFG, NOA1, DDX39B, RPL8, BCAP31, S100A7, HERC5, ZC3H4, RCC2, LUZP1, PABPC4,
USP9X, NUP155, TRA2B, ALDH18A1, SLC25A10, PCBP2, AURKB, TSLIG2, CLIC5, RPS28, PAK1, PRDX1, TSR1, LRBA, RPS3A, RBM26, SEC61B, NDUFA5, ARF5, UBL4A, PPP1R12A, CAMKK2, RARS2, RPL13A, RPS13,
NDUFS3, GLRX3, PPID, WDR18, DDX27, RACK1, EPN1, LARP4B, CPSF1, GTPBP10, GTF2F2, DDOST, AGFG1, SYNE1, PABPC3, MTDH, ASCC3, POLD1, LAMA5, STRAP, EIF3K, FEN1, SLC25A4, EPRS1, ACOT9,
TUBA4A, RAP1B, TSN, DHRS2, RPL3, ALDH1B1, H2BC7, TMEM214, CUL2, H2BC18, CDH1, DPY30, NME2, TRIM28, ARID3A, SRSF11, POLR2B, RPL24, SRRT, GPRC5A, HNRNPR, PAWR, NELFA, RAB7A, RPS10P5,
PRRC2A, DYNLL1, WDR5, POLDIP3, PPIG, S100A10, RPS8, DNAH2, H2AC19, AFDN, HKDC1, MYO1B, POLR3F, NOM1, RPS21, SMARCA4, BROX, IGF2BP3, PGGT1B, EEF1G, HNRNPH2, KRT2, H2BC21, RACGAP1, CCDC124,
NOP58, SNU13, SPECC1, ACTA2, SNRNP70, GYS1, DDX46, RPS23, PCMT1, ALDH3A2, DHX15, PHB2, EGFR, POLG, BZW2, SRP14, H1-2, ZRANB2, FBXO22, RPL4, NONO, PSMB5, TPI1, STK4, NOP14,
NAPA, SF3B5, NOB1, NELFB, RAB35, RAE1, CDC5L, CFAP410, MCM7, NOP2, IGF2BP1, FER, TMED9, KTN1, GRB2, PRPF6, H2AC6, UTP14A, RPA1, DECR2, CENPV, CAP1, TP53BP1, MAP3K14, SOS1,
AKR1C1, UBR5, PSMA7, RALY, NCCRP1, TPR, VPS28, GTF3C3, SRPRB, RPS17, PLOD1, PSMC5, U2AF2, GMPS, LARP1B, MDN1, PDCD5, ZCCHC3, DNAJA2, UBD, UACA, YBEY, CHCHD1, HSPA6, SRSF4,
XRN2, NOP16, EEF1D, GNB2, TRMT61A, DHX30, LASP1, SLC25A3, COPS5, PTRH2, RPS10, PRPF3, KRT17, SPCS1, MTHFD1, FAU, PTBP3, S100A2, SSRP1, SPCS3, ATP2A2, CTTN, KRT6B, PLS3, ZC3H15,
MVP, DDX18, ARL2, CAD, OFD1, SMAP2, ACLY, EIF2S3, ACTG2, MCM5, ITGB1, EPPK1, H2AC1, HNRNPH3, DLST, EIF3C, PTRH1, BANF1, DAPK3, RPL15, NACA, ZNF512B, SNAP29, GUF1, EPS15L1,
EED, LDHA, UBE2L3, SLC25A13, GLUD1, MACF1, HSD17B4, GP1BB, KCNAB1, DDRGK1, RPL18, TMEM109, PCCB, CELF2, ARID3B, NARS1, CCT4, DDX54, HSCB, MORF4L2, ARSB, RBM3, UTP3, RPS11, LONP1,
RPL36, SNRPD1, LAD1, FASTKD2, MRPS7, EXOSC6, GRSF1, WDR6, CAPNS1, HSPA1B, ATP5F1A, SPCS2, IPO5, TANK, GFAP, APRT, MAP4, YTHDF2, SMARCA5, MYC, PDLIM7, RPL37, MCM3, CIRBP, ACO2,
TEX10, TOP1, DECR1, HNRNPLL, HRNR, THEM6, POP5, PSMD4, ANXA1, MDM2, DAP3, KANK2, COASY, NQO2, PKN1, H2BC15, PCM1, CAMK2G, LAS1L, MICU1, DAB2, HPSE, HNRNPA1L2, UPF1, RFC5,
PMVK, MRPL16, UBE2NL, TJP2, FN1, RPS6KA1, DNMT1, CSE1L, TARDBP, AGO3, PAIP1, ATF2, FXR2, P4HB, TRAPPC3, USP15, DNAJC9, RPS15A, H1-0, HSPA1L, S100A6, SPG7, BUD31, PKP3, SLIRP,
TFAM, TOP3A, SRRM1, ACTC1, EXOSC2, BAG2, DDX6, VAV3, PDIA4, NCBP1, SEC11A, THOC2, ECPAS, ACSM3, DDX50, HNRNPUL1, PPT1, PLCD3, PCNA, SEC23B, ZC3H14, NMT1, TOX4, MOGS, PFDN2,
LRRFIP2, CNN2, CSNK1A1, KRR1, SRSF9, CCM2L, SEC11C, CPNE1, PNKP, HNRNPK, PSMD13, ASAH1, NUP153, KRT18, RPS4X, SYMPK, MRPS18C, PUF60, PRPF31, SRSF6, CLIC2, ZCCHC8, GRWD1, PRKCA, GDF15,
SRPK2, H2BC5, DDX17, MRPS14, NUP188, CMSS1, SEPTIN9, LRRC47, C1QBP, STAT5B, FLOT1, SNRPB, PFKL, GOLGA7, TRIM21, ARPC2, FERMT3, H2BC1, CPSF6, MRPL12, MIDEAS, DIS3, ARNT, CNOT1, SHC1,
NOP53, PPP1R10, MYCBP, PYCR3, AUH, TK1, ME2, CD81, EIF2S2, KRT31, TDP1, TYMS, SRI, PPIL4, NSUN4, KRT5, KCNAB2, PUS7L, SLC27A2, IMMT, VPS26A, PIGK, RPL32, PDHA1, PPP6R3,
NXF1, CAMK2D, ZNF326, RBM12, GEMIN2, YBX1, EPB41L5, APTX, TUBB4B, MYL4, POTEF, POLR3C, LACTB, HEXIM1, PAN2, RPS25, MICU2, RBM15, DHX9, ERH, FAR1, H2AC4, ATP5PO, VAV2, PRKACB,
COPE, SIK3, SLC2A1, KRT9, PRKACA, SNRPD2, CPSF3, AP2S1, IGF2BP2, IPO4, PSMC2, SERPINH1, COMT, ZNF346, MRPS27, LMO7, SRSF2, EIF3H, ATP9A, MYO18A, ITGAV, G3BP2, CHD3, TPM3, VDAC1,
SPTAN1, RBM28, SGPL1, SERPINB4, DDX56, CBLB, IQGAP1, ACTN4, STIP1, PLRG1, EXOSC4, RBM10, NAA15, HSPA5, PDHB, APOBEC3C, KRT19, SIK2, NUFIP2, RPL13, SOX15, MRPS28, MYH14, TFB2M, U2AF1,
SUPT5H, TBK1, CLTC, HACD3, RECQL, IMP3, NUDC, RCC1, DDX3Y, GPATCH4, TARS2, SLC25A5, ATP5F1C, RBM19, MRPS12, VPS35, PKM, GAK, YWHAZ, PFKP, YWHAH, RPL34, LAMB2, UBB, TRMT112,
GNB4, ACTBL2, PPP1CA, HSP90B1, PARP1, CAPRIN1, ILF2

Gene set: RPL27A
ribosomal protein L27a. Ribosomes, the organelles that catalyze protein synthesis, consist of a small 40S subunit and a large 60S subunit. Together these subunits are composed of 4 RNA species and approximately 80 structurally distinct proteins. This gene encodes a ribosomal protein that is a component of the 60S subunit. The protein belongs to the L15P family of ribosomal proteins. It is located in the cytoplasm. Variable expression of this gene in colorectal cancers compared to adjacent normal tissues has been observed, although no correlation between the level of expression and the severity of the disease has been found. As is typical for genes encoding ribosomal proteins, multiple processed pseudogenes derived from this gene are dispersed through the genome. [provided by RefSeq, Jul 2008] (NCBI Entrez Gene Database, 6157)
Link: http://www.ncbi.nlm.nih.gov/gene/6157
